# SOX21 (SRY-box transcription factor 21)

Organism: Homo sapiens
Source: ChEA3 tissue library, circulatory
Content: genes co-expressed with the factor in samples of this tissue

Co-expressed genes (300):
RBMY1A3P DEFA8P RP11-5G18.2 LGR5 UQCRFS1P3 GPX5 SOST HLA-DPA2 NXPH2 GATA5 NDUFS6P1 TSPAN8 TTC39DP OR5AC4P RP11-65J3.6 MTCO2P20 RP11-123G9.1 TBC1D3F GPR158 POM121L1P CLCA4 CD8B2 LARP7P2 MYCLP1 RP1-62D2.4
SDR42E1P2 OR7E154P MTCO3P44 SFRP5 GAPDHP57 SPOCK1 HAND2 OR7E1P DLGAP1 AC079325.6 TCN1 RP11-372E1.7 AC005255.5 AKR1C2 GAPDHP36 LHFPL1 AC087762.1 AMPH BMP15 PCDH8P1 CFL1P7 LSP1P2 LPA TMEM174 CTD-3116E22.6
CD14 P2RY6 DUX4L32 GRB14 NPY EIF4EP4 SPATA22 CRYBA2 PPP4R4 RP4-655L22.4 NLRP14 HAUS4P1 RP11-12A20.12 LYPD1 TMIGD1 PI3 AKR1C5P RP11-116B13.1 PDC RP11-778D9.9 CTD-3244O18.5 LMO2 OR10G4 RP11-751K21.1 ZNF299P
DNM1P17 FAM74A3 OSGIN2 GGTLC4P CH507-216K13.1 MMD2 AL008723.1 EPHA7 EIF2AP4 RBMXL2 RP11-326C3.16 CCDC68 CTC-503J8.2 ELMOD1 GGTLC1 DEFB4B AC242988.1 FURIN AP000889.1 CTSLP6 CFHR2 RAB7B GBP3 TMED10P2 RP11-144A16.3
ACTR3BP4 WFDC6 PCSK1N RP3-393E18.3 RP11-727A23.8 RP11-467D10.2 CTC-429C10.7 ZDHHC20P1 AC243587.1 HMGN2P5 CTD-2509G16.3 PF4 AC068831.17 RIPK2 RP11-511I11.1 RP11-763B22.7 SAA4 RP11-335G20.7 RP11-58A17.3 RPS4XP12 RP13-565O16.2 STRCP1 SELP DPYSL3 DNM1P32
SPDYC ZNF887P HMGB3P12 UBTFL6 ACVR1B RARB OR10G8 RP11-153F5.3 NIPA1 NGEF GNA14 IL13RA1 PRPH SH3PXD2B CAPN5 ATOH8 AC090283.3 TRIM8 BMP2 GOLGA8T DUX4 CDRT15L2 KRT79 MMP14 HMGN1P13
HAPLN1 LAMP5 E2F7 SEMA5A C6orf118 RP11-192C21.3 ZNF878 TSLIG3A PPP1R2P1 GGT5 AKR1C6P AC037482.2 DRD1 DEFB109A XXBAC-BPG170G13.31 CDH22 KCNB2 KRTAP4-1 DPY19L2P5 NR2F1 GAGE13 AC004383.3 ACP5 TAB3P1 PLPPR1
TMPRSS11F MTPN GAS2 SEMA3C ENKUR PAPPA GDF6 SDR42E1P4 GHRHR CYP26B1 RP11-517P14.7 HSFY2 GUCY2F PAQR9 TFAP2A RP11-31K23.1 AC005008.3 ADIRF AC073415.2 ATOSB OR7E106P KRT126P NACC1 OPCML MAPK15
WDR88 SEPTIN14P2 PRL FNDC4 METTL24 CTC-559E9.12 ANKS6 RP11-240B13.2 TRAV30 RP11-401E5.2 RP11-255A11.4 SMAD6 RP5-1061H20.3 SPRED3 OR4C4P SPDYE22P AMD1P1 NEFH PCDHB5 RP11-1324A7.2 SPMIP3 PRKACA NPAS2 ALDH1A3 CFAP91
SEPTIN14P4 GNAT2 ITGB3 FAM163B PPP1R26P4 MMP16 SOD1P1 RPLP0P1 AC254944.1 UBE2U DMRTA2 YWHAQ KCTD9P3 KRT18P22 SNAI1 AMMECR1LP1 CRIP1P3 AC107399.1 TTR MTCO2P15 SEC14L2 RP13-210D15.4 CALB2 RP11-12A20.13 XXBAC-B444P24.10
PCDHGA12 RP11-248C1.4 OPN4 PTPRR RP11-62C3.8 SRP68P3 DAP IGFBP3 AHSP HPD PITX3 TUBAL3 ADORA2BP1 AC090018.1 DOK4 SEMG1 NECTIN1 BANF1P2 CAPRIN2 ECE1 RP11-381E24.1 CD55 PLPP1 PDLIM1 CSNK1E
NUTM1 RP11-863K10.4 GNA11 AC069257.6 ZNF849P RP11-420K14.3 NIPAL1 FSCN1 TBC1D3K RNASE7 FOXC2 TSACC NIPA2 CDC42EP4 AC124944.4 NMNAT2 AC006987.4 SUMO2P15 ARSB GOSR2 BMS1P3 PCDHB6 RP11-216L13.21 OR8R1P SLC9B2
